Relations of Homo sapiens SLC7A10 in curated interaction databases, through Pathway Commons

SLC7A10 interacts with APPBP2 (IntAct/BioGRID) [PMID 32296183]; CFTR (IntAct) [PMID 35156780]; CREB3 (IntAct) [PMID 31515488]; SLC3A2 (HPRD) [PMID 15458438].
SLC7A10 is in a complex with SLC3A2 (IntAct) [PMID 10734121, 10863037, 14681455, 36830670].